Organism: Gallus gallus
Source: miEAA, miRBase Seed family mature

microRNAs (1):
gga-miR-1799

microRNA set: GAAGUGA
